Organism: Dictyostelium discoideum
Source: Gene Ontology annotations
Aspect: cellular component
Evidence codes: IBA biological aspect of ancestor

Genes annotated directly (1):
- arsA (arsenite transport subunit A): part of, IBA

GO term: GET complex
An endoplasmic reticulum protein-containing complex that is conserved in eukaryotics and that mediates the insertion of tail-anchored proteins into the ER membrane. In yeast, includes Get1p, Get2p and Get3p proteins.
Identifier: GO:0043529
Parent terms: is a endoplasmic reticulum protein-containing complex
